GO term: T cell selection
Species: Mus musculus
Database: Gene Ontology annotations
Description: The process in which T cells that express T cell receptors that are restricted by self MHC protein complexes and tolerant to self antigens are selected for further maturation.
Identifier: GO:0045058
Synonyms: T lymphocyte selection; T-cell selection; T-lymphocyte selection
Parent terms: is a immune system process; part of T cell differentiation
Child terms with annotated genes: beta selection (3); positive T cell selection (37); negative T cell selection (15); thymic T cell selection (26); extrathymic T cell selection (3)
Aspect: biological process
Evidence codes: IEA electronic annotation; ISO sequence orthology; ISS sequence or structural similarity

Genes annotated directly (1):
- Cd4 (CD4 antigen): involved in, IEA; ISO; ISS PMID:9551897

Further genes annotated to more specific terms (52):
Dock2, Stk11, Bcl2, Bcl11b, Il4, Aire, H2-DMa, Mtor, Btnl6, Batf, Braf, Il6ra, Mink1, Btnl1, Syk, Atg5, Slamf6, Otud5, Srf, Ly9, Fas, Jag2, Cd3d, Cd74, Foxp3,
Tgfb1, Spn, Gli3, Ctsl, Cd3g, Shh, Il15, Ptprc, Ccr7, Skint1, Cd28, Nfatc3, Il6, Gata3, Tox, Cd1d1, Stat3, Themis, Zap70, Irf4, Stat6, Rhoa, Cd3e, Tbx21, Cyld,
Card11, Itpkb
